Organism: Rattus norvegicus
Source: Rat Genome Database disease ontology annotations
Evidence codes: ISO sequence orthology

Genes annotated directly (1):
- Map2k1 (mitogen activated protein kinase kinase 1): ISO from CTD; ISO from OMIM; ISO from ClinVar PMID:18632602

Further genes annotated to more specific terms (1):
Lemd3

Disease: melorheostosis
An osteosclerosis that has material basis in a mutation of the LEMD3 gene which results in a hyperdense bony cortex.
Identifier: DOID:4253
Synonyms: MEL; Melorheostoses; MELORHEOSTOSIS, ISOLATED; MELORHEOSTOSIS, ISOLATED, SOMATIC MOSAIC; Melorheostosis of Leri
Parent terms: is a osteosclerosis
Child terms with annotated genes: Melorheostosis with Osteopoikilosis (1)
